SMYD4 (Homo sapiens): relations recorded in curated interaction databases

SMYD4 interacts with ATP5PO (IntAct/BioGRID) [PMID 30021884]; CCT8L2 (BioGRID) [PMID 33961781]; EAPP (BioGRID) [PMID 28561026]; ECD (BioGRID) [PMID 33961781]; GMCL2 (BioGRID) [PMID 33961781]; GYPB (IntAct/BioGRID) [PMID 28514442, 33961781]; H1-4 (IntAct/BioGRID) [PMID 24981860]; H3-4 (IntAct/BioGRID) [PMID 30021884]; MYC (IntAct) [PMID 21150319]; NPAS1 (BioGRID) [PMID 33961781]; NUP210 (IntAct/BioGRID) [PMID 24981860]; QKI (BioGRID) [PMID 33961781]; TRIM25 (BioGRID) [PMID 29117863]; TUBA1B (IntAct/BioGRID) [PMID 24981860]; UBC (BioGRID) [PMID 28190767]; ZNHIT2 (BioGRID) [PMID 33961781].